Phenotype: Retinal infarction
Species: Homo sapiens
Database: Human Phenotype Ontology gene annotations
Identifier: HP:0007866
Parent terms: is a Abnormal retinal morphology

Genes with this phenotype in their diseases (1):
- ACTA2 (actin alpha 2, smooth muscle): multisystemic smooth muscle dysfunction syndrome (OMIM:613834)
